Organism: Homo sapiens
Source: Human Phenotype Ontology gene annotations

Genes with this phenotype in their diseases (2):
- SLC9A3 (solute carrier family 9 member A3): congenital secretory sodium diarrhea 8 (OMIM:616868, 1/7)
- TNFAIP3 (TNF alpha induced protein 3): autoinflammatory syndrome, familial, Behcet-like 1 (OMIM:616744, 1/11)

Phenotype: Ileal ulcer
An erosion of the mucous membrane in a portion of the ileum.
Identifier: HP:0032024
Parent terms: is a Abnormal ileum morphology; is a Gastrointestinal ulcer
